Disease: mixed fibrolamellar hepatocellular carcinoma
Species: Rattus norvegicus
Database: Rat Genome Database disease ontology annotations
Description: A fibrolamellar carcinoma that is characterized by the presence of both pure fibrolamellar hepatocellular carcinoma and and conventional hepatocellular carcinoma components.
Identifier: DOID:0080182
Parent terms: is a fibrolamellar carcinoma
Evidence codes: ISO sequence orthology

Genes annotated directly (1):
- Prkaca (protein kinase cAMP-activated catalytic subunit alpha): susceptibility, ISO PMID:28923495
